# fatty acid elongation, saturated fatty acid

Organism: Schizosaccharomyces pombe
Source: Gene Ontology annotations
Aspect: biological process
Evidence codes: IBA biological aspect of ancestor

Elongation of a saturated fatty acid chain.

Genes annotated directly (2):
- elo2 (fatty acid elongase Elo2): involved in, IBA
- elo1 (fatty acid elongase Elo1): involved in, IBA

Identifier: GO:0019367
Parent terms: is a fatty acid elongation
